Set: PMC2907574__F4
Species: Homo sapiens
Database: Harmonizome dataset PFOCR Pathway Figure Associations 2023
Description: Inhibition of host signalling pathways by VACV members of A46 and related families (Pathway Figure Optical Character Recognition, )
Study: PMC2907574
Link: https://pfocr.wikipathways.org/figures/PMC2907574__F4.html
Set type: pathway

Genes (21):
IRAK1, IRAK2, IRAK4, IRF3, IRF7, MAP3K8, MYD88, TAB1, TAB2, TBK1, TIRAP, TLR1, TLR2, TLR3, TLR4, TLR6, TLR7, TLR8, TLR9, TRAF3, TRAF6
